Organism: Homo sapiens
Source: ChEA3 tissue library, lymphatic
Content: genes co-expressed with the factor in samples of this tissue

Co-expressed genes (300):
EP300, ASH1L, BRD10, TNRC6B, KMT2A, PRRC2C, SETD2, PHC3, CHD2, KMT2C, CREBBP, MYCBP2, NIPBL, ZNF430, RP11-274B21.1, ZNF506, RP11-386I23.1, OLA1P3, PIAS1, PHF3, SPEN, CNOT1, KMT2E, AGO3, BPTF,
KANSL1, KIAA1328, RP5-1000K24.2, ZNF141, NSD3, ZNF562, RP11-307A17.2, MED13, FAM193A, ZNF445, C12orf42, TET2, NPAT, CDK12, REL, XRN1, SIPA1L1, PDE6A, SMG1, MYLK3, FBXL20, POU5F2, SYNRG, UGT8, TUT4,
ATXN7, NSD1, SETX, SIMC1, JMJD1C, KAT6A, USP34, HTN3, NPAP1, JARID2, ZNF292, ZNF8, CEP350, RFX7, USP24, WNK1, PCDHA4, AKR1B15, POU2F1, LRCH1, SP1, ZCCHC2, RC3H1, FAM117B, DDX6,
ARID1B, PRDM2, RBM33, ZNF175, CEP135, NDE1, ALMS1, UTY, ADAMTSL3, ODCP, ARRDC5, SLC12A6, GADL1, VPS13B, C4orf36, ZNF681, ASB14, EMSY, COA1, CCSER1, SERTAD2, HIVEP2, SETD5, ATF7IP, PCDHA10,
ELK4, RP11-188C12.2, LRRC18, PARP14, SOD2, ZFC3H1, LRRTM4, RESF1, NCOA3, CBL, TRIM38, CDKL5, NIPAL3, EFCAB5, ZNF585B, SSH2, MBD5, DENND4A, RP5-1198O20.5, TMEM182, CYB5R5, LNPEP, HYKK, ZNF490, ZNF652,
MDM4, FRYL, BOD1L1, AL365202.1, CHD9, CYB5R4, ATP9B, RP11-44D5.1, SCAF4, YWHAQP5, BTLA, SLC14A2, LINC02898, ZNF814, FRK, TMEM131, KDM7A, ZNF407, AKAP9, RGS17P1, HELB, TMEM131L, ZNF585A, CNOT4, VPS13D,
DYRK1A, ASXL2, ZNF493, USP37, PAPOLG, FLACC1, ACOT11, ATXN2, ZNF233, ZNF675, GALR1, HIVEP1, SLC6A20, DOCK11, INTS6, ARID1A, FARP2, ARL10, CA6, DNAJB7, BICRAL, ATXN3, SON, ATP6V0A2, ZNF571,
EIF4EP1, GSG1, HEATR6, ZNF236, AL023806.1, ANKRD44, RPAP2, CTC-281F24.3, ZNF782, KLC3, NOPCHAP1, UBR4, HOOK3, MAML2, SHISAL2A, TCEANC2, ZNF708, THAP6, CATSPERG, CRYBB2P1, GYG2P1, MEIOC, RNF111, RREB1, SMAD2,
KCNV1, RP11-484L7.2, YLPM1, PIK3C3, RP11-30L15.4, RUBCN, ZNF66, FAM228B, AKAP13, PIK3CG, ZNF737, CLIP1, ZBTB25, AC008072.1, ZNF721, SMCHD1, HUWE1, SRSF12, SESN3, ZNF609, RP11-455G16.1, SP100, RP11-454F8.2, BLOC1S6, RP5-1049G16.4,
RBM23, AC004824.1, AC004824.2, AF111168.1, PPP5D1P, TUT7, PCF11, NCMAP, RP11-712B9.6, STPG1, PIKFYVE, TBCK, KAT6B, ANKRD12, MTRNR2L11, GVINP1, HNRNPA1P49, NUP153, RPL32P3, SHPRH, GATAD2B, EFCAB3, WDPCP, MIPOL1, MTRNR2L6,
MGA, FOXP1, TLK1, AC012513.4, ZNF37A, XKR9, L2HGDH, TYW5, BACH2, DIDO1, AL354828.2, CSPG4P12, AFF1, ZNF791, ZNF318, AP000936.1, BIRC6, SMIM31, FOXL2NB, IREB2, XPNPEP3, BACH1, MTRNR2L8, RSBN1, RLF,
ECT2L, ALG11, VPS13C, TLR1, INO80D, CLDN20, MAS1, FCAR, UTP25, PHLPP1, KIF6, TAS2R30, ZNF527, KDM4C, TMEM78, OPRM1, CEACAM22P, NPFFR1, ARID2, RAD54L2, ANKRD17, LCLAT1, LRCH3, AGBL4, UBE3D

Transcription factor: USF3 (upstream transcription factor family member 3)
